Disease: folic acid deficiency anemia
Species: Mus musculus
Database: Alliance of Genome Resources disease annotations
Description: A nutritional deficiency disease that is characterized by a decrease in red blood cells due to lack of folate, has material basis in insufficient folic acid in diet, hemolytic anemia, alcoholism, and/or certain medicines.
Identifier: DOID:14026
Synonyms: folate-deficiency anaemia; folate-deficiency anemia; folate-deficient megaloblastic anaemia; folic acid deficiencies; folic acid deficiency; folic acid deficiency anaemia
Parent terms: is a anemia; is a Vitamin B Deficiency
Child terms with annotated genes: hereditary folate malabsorption (1)
Evidence codes: IEA electronic annotation

Associated genes (4):
- Slc19a1 (solute carrier family 19 (folate transporter), member 1): implicated via orthology, IEA based on folt-1 (Cel)
- Slc19a2 (solute carrier family 19 (thiamine transporter), member 2): implicated via orthology, IEA based on folt-1 (Cel)
- Igf1 (insulin-like growth factor 1): marker via orthology, IEA based on Igf1 (Rno)
- Slc19a3 (solute carrier family 19, member 3): implicated via orthology, IEA based on folt-1 (Cel)

Further genes annotated to more specific terms (1):
Slc46a1
